# ActivinR/BMPR -> SMAD1/5/9 Signaling

Organism: Homo sapiens
Source: Enrichr library Elsevier Pathway Collection
Set type: genes taking part in a curated pathway
Resource: http://www.transgene.ru/disease-pathways/

Genes (27):
BMP2, INHBA, AMHR2, NODAL, INHBC, SMAD1, BMP6, BMP7, GDF1, MSTN, BMP15, ACVR2B, SMAD9, INHA, SMAD5, BMPR1A, GDF11, BMPR2, GDF5, CRIPTO, SMAD4, INHBB, BMPR1B, ACVR2A, ACVR1,
AMH, BMP4
